Curated Gene Ontology annotations of one organism
Evidence codes: ISS sequence or structural similarity

mitochondrial inner membrane (cellular component, GO:0005743)
- MT-CYB (Cytochrome b): located in, ISS
- MT-ND4L (NADH-ubiquinone oxidoreductase chain 4L): located in, ISS

respiratory chain complex I (cellular component, GO:0045271)
- MT-ND4L: part of, ISS

NADH dehydrogenase (ubiquinone) activity (molecular function, GO:0008137)
- MT-ND4L: enables, ISS

Organism: Tamandua tetradactyla
